Organism: Homo sapiens
Source: TFLink, small- and large-scale evidence (part 1 of 2)

Targets (4889):
AAAS, AAGAB, AAK1, AAMDC, AAMP, AARS1, AARSD1, AASDH, AATF, ABAT, ABCA2, ABCA4, ABCA7, ABCA8, ABCB4, ABCB7, ABCB8, ABCC10, ABCC5, ABCD3, ABCF2, ABCF3, ABCG1, ABHD1, ABHD14A,
ABHD14B, ABI1, ABL2, ABLIM2, ABRAXAS2, ABTB1, ACACB, ACAD8, ACADM, ACADVL, ACAP1, ACAP3, ACBD3, ACBD4, ACBD5, ACCS, ACE, ACHE, ACIN1, ACLY, ACOT9, ACOX1, ACP6, ACRBP, ACRV1,
ACSBG1, ACSF2, ACSF3, ACSL6, ACSS1, ACSS2, ACSS3, ACTMAP, ACTN2, ACTR1A, ACTR5, ACTR8, ACY1, ACYP1, ADAM18, ADAM22, ADAM8, ADAMDEC1, ADAMTS1, ADAMTS10, ADAMTS13, ADAMTS19, ADAMTS2, ADAMTS6, ADAMTS7,
ADAP2, ADARB1, ADAT1, ADAT2, ADAT3, ADCK1, ADCY6, ADCY7, ADGRA2, ADGRB2, ADGRD1, ADGRE3, ADGRE5, ADGRF2P, ADGRF3, ADGRG1, ADGRG6, ADGRV1, ADIPOR2, ADNP, ADO, ADPGK, ADPRHL1, ADPRM, ADRB1,
ADSL, ADSS2, ADTRP, AEN, AFAP1, AFAP1L2, AFF4, AFG1L, AFG2B, AFTPH, AGAP1, AGBL3, AGBL5, AGFG1, AGGF1, AGK, AGL, AGO1, AGPAT3, AGPAT4, AGPS, AHCTF1, AHCY, AHCYL2, AHDC1,
AHI1, AHNAK2, AHSA1, AIRIM, AJAP1, AJUBA, AK1, AK2, AK5, AKAP1, AKAP10, AKAP3, AKAP5, AKAP8, AKIRIN2, AKR1A1, AKR1D1, AKT1, AKT1S1, AKT2, ALDH2, ALDH3A1, ALDH3A2, ALDOA, ALG1,
ALG10, ALG10B, ALG14, ALG2, ALG5, ALKBH2, ALKBH3, ALKBH4, ALKBH8, ALMS1, ALOX12B, AMBP, AMDHD2, AMFR, AMMECR1L, AMN1, AMPD2, AMPD3, AMY2B, AMZ2, ANAPC1, ANAPC15, ANAPC2, ANAPC4, ANAPC5,
ANG, ANGEL2, ANKHD1, ANKHD1-EIF4EBP3, ANKIB1, ANKLE2, ANKMY1, ANKRA2, ANKRD10, ANKRD13B, ANKRD13C, ANKRD13C-DT, ANKRD13D, ANKRD24, ANKRD27, ANKRD28, ANKRD54, ANKRD6, ANKRD66, ANKS3, ANO2, ANO4, ANO6, ANP32E, ANXA4,
AOPEP, AP1S3, AP2B1, AP2M1, AP2S1, AP3B2, AP3D1, AP3S1, AP3S2, AP4B1, AP4S1, AP5M1, APAF1, APBA2, APBA3, APBB2, APC, APEX1, APH1A, APLF, APOBEC3A, APOM, APOOL, APP, APTX,
AQP3, AQP4, ARAP1, ARAP3, ARF1, ARF3, ARF4, ARFGAP1, ARFGEF2, ARFRP1, ARGLU1, ARHGAP19, ARHGAP22, ARHGAP44, ARHGAP8, ARHGDIB, ARHGDIG, ARHGEF1, ARHGEF10L, ARHGEF11, ARHGEF2, ARHGEF37, ARHGEF6, ARHGEF7, ARID1A,
ARID1B, ARID4B, ARID5A, ARIH1, ARK2C, ARL1, ARL4A, ARL6, ARL6IP1, ARL6IP4, ARMC3, ARMC5, ARMC9, ARMCX4, ARMH3, ARMS2, ARPC1A, ARPC5, ARPP19, ARRB1, ARRB2, ARRDC1, ARSA, ARSK, ARV1,
ASAH2, ASAP1, ASB13, ASB2, ASB3, ASH1L, ASIC1, ASIC2, ASNS, ASPHD2, ASPSCR1, ASTE1, ASXL1, ATAD1, ATE1, ATF2, ATF5, ATF6B, ATF7-NPFF, ATG12, ATG14, ATG2B, ATG4A, ATG4C, ATG7,
ATG9A, ATL1, ATL3, ATM, ATN1, ATOSB, ATP11A, ATP11C, ATP13A2, ATP13A3, ATP1A3, ATP1B1, ATP2A1, ATP2A2, ATP2B2, ATP2B4, ATP5F1A, ATP5F1B, ATP5F1D, ATP5IF1, ATP5MC1, ATP5MF, ATP5MF-PTCD1, ATP5MJ, ATP5MK,
ATP5PD, ATP5PF, ATP5PO, ATP6AP1L, ATP6V0B, ATP6V1F, ATP6V1G2, ATP7B, ATP8A1, ATP8B4, ATP9A, ATPAF1, ATPAF2, ATR, ATRIP, ATXN2, ATXN2L, ATXN3, ATXN7L1, ATXN7L2, AUP1, AURKA, AURKAIP1, AURKB, AURKC,
AVPR1B, AVPR2, AXIN2, AXL, AZI2, B3GALNT2, B3GAT1, B3GNT4, B4GALNT1, B4GALNT3, B4GALT3, B4GALT6, B4GAT1, B9D1, BABAM1, BACE1, BAG2, BAG6, BAIAP2, BANF1, BANP, BAX, BBC3, BBIP1, BBS9,
BCAN, BCCIP, BCKDHA, BCKDHB, BCKDK, BCL2L12, BCL2L13, BCL3, BCL7C, BCL9, BCLAF1, BCORL1, BCR, BDH2, BDP1, BEAN1, BECN1, BEST2, BEST4, BET1, BEX2, BGLAP, BICC1, BICD2, BICDL2,
BICRAL, BIRC5, BIRC6, BIVM, BLVRB, BMAL2, BMP7, BMP8B, BMS1, BOC, BOD1, BOD1L1, BOLA1, BORCS7, BPI, BPTF, BRD2, BRD3, BRD8, BRF2, BRICD5, BRINP2, BRME1, BRMS1, BRMS1L,
BRSK1, BRWD1, BSCL2, BTBD1, BTBD2, BTD, BTF3L4, BTK, BTN3A2, BTNL9, BTRC, BUB1B, BUB3, BYSL, C10orf143, C11orf98, C12orf43, C12orf76, C15orf61, C17orf100, C17orf75, C17orf78, C18orf21, C18orf32, C19orf25,
C19orf38, C19orf44, C19orf47, C19orf53, C19orf81, C1orf159, C1orf167, C1orf174, C1orf50, C1QTNF1, C1QTNF2, C1R, C2, C21orf58, C2CD2, C2CD3, C2orf42, C2orf76, C3orf38, C3orf86P, C4orf36, C4orf46, C5orf46, C6orf118, C7orf25,
C8orf44, C8orf74, C8orf76, C9orf43, CA10, CA14, CA2, CAAP1, CAB39, CAB39L, CACFD1, CACNA1A, CACNA2D4, CACNG5, CACNG7, CACTIN, CACYBP, CADM4, CALB2, CALCOCO1, CALCOCO2, CALD1, CALN1, CALR3, CALY,
CAMK1, CAMK2G, CAMK2N1, CAMK4, CAMKMT, CAMLG, CAMSAP1, CAND1, CANT1, CANX, CAP1, CAPG, CAPN10, CAPN15, CAPN8, CAPN9, CAPNS1, CAPZA1, CARD9, CARF, CARS1, CARS2, CASC3, CASP9, CAST,
CASTOR1, CASTOR3P, CASZ1, CATSPERD, CATSPERE, CATSPERG, CAV2, CAV3, CBLL1, CBLL2, CBR1, CBR4, CBX1, CBX5, CC2D1A, CCDC107, CCDC117, CCDC12, CCDC122, CCDC126, CCDC136, CCDC144A, CCDC146, CCDC15, CCDC150,
CCDC163, CCDC167, CCDC174, CCDC18, CCDC181, CCDC183, CCDC187, CCDC191, CCDC22, CCDC24, CCDC25, CCDC28A, CCDC28A-AS1, CCDC30, CCDC33, CCDC34, CCDC43, CCDC57, CCDC59, CCDC66, CCDC77, CCDC87, CCDC88A, CCDC90B, CCDC91,
CCDC97, CCKBR, CCL15, CCL15-CCL14, CCL22, CCL5, CCNB1, CCNB2, CCND2, CCND3, CCNJL, CCNK, CCNL1, CCNL2, CCNT1, CCNT2, CCP110, CCPG1, CCT2, CCT3, CCT6A, CCT6B, CCT7, CCT8, CD163,
CD164, CD180, CD22, CD244, CD276, CD300A, CD300LB, CD300LG, CD48, CD59, CD6, CD7, CD70, CD72, CD81, CD99L2, CDC123, CDC25A, CDC26, CDC37L1, CDC40, CDC42BPB, CDC42EP4, CDC42SE1, CDC45,
CDC50A, CDC6, CDCA3, CDCA7L, CDCA8, CDCP1, CDH26, CDHR1, CDIN1, CDIP1, CDK12, CDK13, CDK16, CDK19, CDK20, CDK2AP1, CDK3, CDK5, CDK5RAP1, CDK5RAP3, CDK8, CDK9, CDKL5, CDKN1C, CDNF,
CDON, CEACAM21, CEBPZ, CELA2B, CELF4, CELF5, CELF6, CENATAC, CEND1, CENPBD1P, CENPH, CENPL, CENPO, CENPP, CENPQ, CENPT, CENPV, CENPX, CEP104, CEP128, CEP162, CEP164, CEP170, CEP192, CEP290,
CEP295, CEP350, CEP57L1, CEP85, CEP95, CEP97, CERS2, CERS5, CERT1, CES1, CES2, CETN2, CETN3, CFAP206, CFAP298, CFAP298-TCP10L, CFAP410, CFAP46, CFAP52, CFAP61, CFAP95, CFAP96, CFAP99, CFDP1, CFL1,
CFL2, CGGBP1, CGN, CGREF1, CHAC2, CHAMP1, CHCHD1, CHCHD3, CHCHD4, CHCHD6, CHD1, CHD4, CHD5, CHD6, CHD7, CHEK1, CHEK2, CHFR, CHIC1, CHID1, CHKB, CHKB-CPT1B, CHL1, CHLSN, CHM,
CHMP3, CHMP4B, CHMP7, CHN1, CHPT1, CHRAC1, CHRM1, CHRNA2, CHRNA7, CHRNB1, CHRNE, CHST13, CHST14, CIAO1, CIAO2A, CIAO2B, CIAO3, CIC, CIMAP3, CISD1, CISD2, CIT, CIZ1, CKAP2, CKAP2L,
CKS2, CLASP1, CLBA1, CLC, CLCN7, CLDN10, CLDN12, CLDN7, CLDND1, CLEC16A, CLEC3B, CLEC4D, CLHC1, CLINT1, CLIP1, CLK1, CLK2, CLK3, CLMN, CLN5, CLP1, CLPB, CLPP, CLPTM1, CLPTM1L,
CLPX, CLSPN, CLSTN1, CLSTN3, CLTB, CLTC, CLTCL1, CLU, CLUL1, CLVS1, CLVS2, CLXN, CMAS, CMC4, CMSS1, CMTM3, CNGB1, CNIH1, CNIH3, CNIH4, CNN1, CNOT1, CNOT2, CNOT4, CNOT6,
CNOT7, CNP, CNPY1, CNPY2, CNPY4, CNTD1, CNTN2, CNTNAP1, COA3, COA6, COA7, COG2, COG3, COG8, COL16A1, COL21A1, COL23A1, COL27A1, COL4A2, COL5A1, COL5A3, COL6A2, COL6A3, COL9A1, COMMD3,
COMMD9, COMT, COPB2, COPE, COPG1, COPS2, COPS3, COPS7B, COPS9, COQ10A, COQ10B, COQ2, COQ5, COQ6, COQ8B, CORO1A, CORO2B, CORO6, CORO7, COX14, COX15, COX16, COX20, COX4I1, COX6B1,
COX6C, COX7B, COX7C, COXFA4, CPAP, CPEB1, CPEB3, CPEB4, CPLX1, CPNE1, CPNE6, CPOX, CPSF4, CPT1C, CPXM2, CR1L, CRACR2A, CRADD, CRAT, CRBN, CRCP, CREB3, CREB3L2, CREBBP, CREBL2,
CREBZF, CRELD1, CRELD2, CRHR1, CRIP2, CRK, CRNKL1, CROCC, CRTC1, CRTC2, CRYAB, CRYZ, CRYZL1, CSDE1, CSF2RA, CSF2RB, CSGALNACT1, CSK, CSNK1A1, CSNK1D, CSNK2A1, CSNK2B, CSRNP2, CSRNP3, CST9L,
CSTF1, CSTF2T, CSTPP1, CTBP1, CTC1, CTCF, CTDP1, CTDSP2, CTDSPL2, CTF1, CTH, CTIF, CTLA4, CTNNBIP1, CTNNBL1, CTNS, CTPS1, CTSA, CTSH, CTSS, CTTNBP2, CTU1, CTU2, CUEDC1, CUL2,
CUL4A, CUL5, CUL9, CUTC, CUX1, CWC15, CWC22, CWC25, CWC27, CXXC1, CXXC5, CYB561A3, CYB561D2, CYB5B, CYB5D1, CYB5D2, CYB5R5, CYCS, CYFIP1, CYFIP2, CYGB, CYP24A1, CYP26B1, CYP2E1, CYP39A1,
CYP46A1, CYP4F22, CZIB, DAAM1, DAB1, DAB2IP, DACH2, DAD1, DALRD3, DAO, DAP3, DARS2, DAZAP1, DBI, DCAF1, DCAF12L2, DCAF13, DCAF17, DCAF8, DCAKD, DCLRE1B, DCP1A, DCP1B, DCPH1, DCTN2,
DCTN4, DCUN1D2, DCUN1D4, DDA1, DDAH1, DDB1, DDC, DDHD1, DDIT4, DDR1, DDR2, DDX18, DDX19A, DDX19B, DDX20, DDX23, DDX24, DDX25, DDX31, DDX39B, DDX41, DDX46, DDX47, DDX49, DDX5,
DDX50, DDX51, DDX52, DDX60L, DEAF1, DEDD, DEGS2, DENND10, DENND1A, DENND1C, DENND2B, DENND2C, DENND4A, DEPDC5, DERL2, DERL3, DESI2, DFFA, DFFB, DGAT1, DGCR8, DGKA, DGKD, DGKI, DGLUCY,
DHCR7, DHDDS, DHRS11, DHRS13, DHRS7B, DHRS9, DHTKD1, DHX29, DHX30, DHX33, DHX38, DHX40, DHX58, DHX8, DHX9, DIMT1, DIO2, DIP2A, DIPK1C, DIS3L, DIXDC1, DKC1, DLEU1, DLEU7, DLG2,
DLG4, DLG5, DLGAP2, DLGAP4, DLL1, DLL3, DLX1, DMAC2L, DMAP1, DMKN, DMXL1, DNAAF10, DNAAF19, DNAAF4, DNAAF8, DNAH14, DNAH2, DNAJA1, DNAJA3, DNAJA4, DNAJB11, DNAJB12, DNAJB13, DNAJB2, DNAJB5,
DNAJB9, DNAJC1, DNAJC10, DNAJC11, DNAJC12, DNAJC16, DNAJC17, DNAJC18, DNAJC2, DNAJC28, DNAJC8, DNAL1, DNHD1, DNM1, DNM1L, DNM2, DNMT1, DNMT3B, DNPEP, DNPH1, DOCK2, DOCK4, DOHH, DOK4, DONSON,
DOP1A, DOP1B, DPCD, DPF1, DPH2, DPH5, DPH6, DPH7, DPM1, DPM2, DPM3, DPP8, DPY30, DPYSL5, DQX1, DR1, DRC11, DRC7, DRC9, DRD2, DRG1, DROSHA, DST, DSTYK, DTD1,
DTNA, DTNB, DTX1, DUS1L, DUS2, DUS3L, DUSP12, DUSP22, DUSP6, DUSP9, DVL1, DVL2, DYM, DYNC1H1, DYNC1I2, DYNC2I1, DYNC2I2, DYNC2LI1, DYNLL1, DYNLL2, DYNLT1, DYRK1A, DYRK1B, DYRK4, DZANK1,
E2F7, EAPP, EARS2, EBAG9, EBF3, EBI3, ECE2, ECH1, ECHDC1, ECHDC2, ECI1, EDC3, EDC4, EDEM2, EDEM3, EDIL3, EEF1A1, EEF1AKMT2, EEF1AKMT4, EEF1AKMT4-ECE2, EEF2, EEFSEC, EFCAB11, EFCAB5, EFCAB7,
EFEMP1, EFEMP2, EFHC1, EFNA1, EFNA3, EFNA4, EFNB1, EFTUD2, EGLN1, EGLN3, EHBP1L1, EHD3, EHMT1, EHMT2, EI24, EID2B, EIF1AD, EIF1B, EIF2B1, EIF2B3, EIF2B4, EIF2B5, EIF2S2, EIF2S3, EIF3B,
EIF3D, EIF3E, EIF3H, EIF3J, EIF3K, EIF3L, EIF4A1, EIF4E, EIF4E1B, EIF4E2, EIF4EBP1, EIF5, EIF5A2, EIF5B, EIF6, EIPR1, ELAC2, ELAVL2, ELF2, ELL, ELL3, ELMO2, ELMOD3, ELOB, ELOC,
ELOVL1, ELP6, EMC1, EMC10, EMC3, EMC6, EMC7, EMC8, EME2, EMID1, EML1, EML2, EML3, EML6, EMP1, EMSY, EMX2, EN2, ENAH, ENO1, ENO4, ENOX2, ENPP4, ENTPD4, ENTREP1,
ENTREP3, ENY2, EOLA1, EOLA2, EP400, EPB41L2, EPB42, EPC1, EPC2, EPHB1, EPHB2, EPHB4, EPHX1, EPN2, ERAL1, ERBB3, ERC1, ERCC1, ERCC2, ERCC5, ERCC6, ERCC6L, ERCC8, ERFE, ERFL,
ERGIC1, ERI2, ERI3, ERICH5, ERLEC1, ERMAP, ERO1B, ERP44, ERRFI1, ERVFRD-1, ERVK3-1, ESCO2, ESD, ESF1, ESPL1, ESR2, ESRP2, ESRRG, ESS2, ESYT1, ETFBKMT, ETFDH, ETNK1, ETNK2, ETV1,
ETV4, EVI5, EVL, EXO1, EXO5, EXOC2, EXOC3, EXOC4, EXOC5, EXOC6B, EXOC7, EXOC8, EXOSC1, EXOSC4, EXOSC5, EXOSC6, EXOSC8, EXTL2, EXTL3, EYA4, EZH1, EZR, FAAH, FAAP24, FADS2,
FAF2, FAM107B, FAM111B, FAM117A, FAM120A, FAM120AOS, FAM120C, FAM124A, FAM131A, FAM131C, FAM133B, FAM135B, FAM13C, FAM161B, FAM168A, FAM171A1, FAM174A, FAM174C, FAM177B, FAM180A, FAM181A, FAM185A, FAM187A, FAM193A, FAM194C,
FAM204A, FAM216A, FAM218A, FAM219A, FAM222A, FAM222B, FAM229B, FAM234B, FAM241A, FAM3B, FAM53B, FAM53C, FAM81A, FAM89A, FAN1, FANCA, FANCB, FANCD2, FANCD2OS, FANCG, FANCI, FANCM, FANK1, FARP1, FARP2,
FARSA, FASN, FASTK, FASTKD1, FASTKD2, FASTKD4, FBF1, FBH1, FBLL1, FBLN1, FBLN5, FBN2, FBXL14, FBXL15, FBXL16, FBXL18, FBXL19, FBXL9P, FBXO15, FBXO16, FBXO17, FBXO22, FBXO27, FBXO31, FBXO38,
FBXO42, FBXO46, FBXO48, FBXO6, FBXO9, FBXW11, FBXW7, FCMR, FCN1, FCRL5, FCRLB, FCSK, FDPS, FEM1A, FEM1B, FEN1, FERMT2, FEZ1, FFAR3, FGD1, FGD2, FGD3, FGD4, FGD6, FGFR1,
FGL1, FHAD1, FHIP2B, FHIT, FIGN, FIRRM, FIS1, FITM2, FIZ1, FKBP10, FKBP11, FKBP15, FKBP1A, FKBP3, FKBP4, FKBP8, FLAD1, FLII, FLOT1, FLT4, FLVCR1, FLYWCH1, FMC1, FMNL1, FMNL2,
FMNL3, FMO5, FMR1NB, FN3KRP, FNBP1L, FNDC5, FNIP1, FNTA, FNTB, FOXA3, FOXD3, FOXK2, FOXM1, FOXO1, FOXO4, FOXP1, FOXQ1, FOXRED2, FOXS1, FPGS, FRA10AC1, FREM1, FRMD4B, FRYL, FSCN1,
FSD1, FTCD, FTO, FTSJ1, FUBP3, FUCA1, FUCA2, FUNDC1, FURIN, FUS, FUZ, FXR1, FXYD2, FXYD3, FXYD5, FYCO1, FYTTD1, FZD3, FZR1, G3BP1, G6PC3, GAB1, GAB3, GABARAPL1, GABPA,
GABPB1, GABPB2, GABRE, GAK, GALK2, GALM, GALNT15, GALNT2, GALNT5, GALNT9, GALNTL5, GANC, GAPDHS, GAPVD1, GARIN5A, GARNL3, GARRE1, GART, GAS6, GAS7, GAST, GATAD2A, GATB, GATC, GATD1,
GATM, GBA1, GBF1, GBP2, GCAT, GCC1, GCC2, GCGR, GCN1, GDAP1, GDE1, GDF9, GDI2, GEMIN4, GEMIN5, GEMIN6, GEMIN8, GET1, GFAP, GFER, GFI1B, GFOD1, GGA3, GGACT, GGCX,
GGH, GGPS1, GGT1, GHR, GID4, GID8, GIMD1, GINS3, GINS4, GIPR, GIT1, GIT2, GJB1, GLA, GLB1, GLCE, GLIS1, GLIS2, GLIS3, GLO1, GLOD4, GLP2R, GLRX5, GLS2, GLT8D1,
GLT8D2, GLYATL1, GLYR1, GMEB1, GMEB2, GMNN, GMPPA, GMPR2, GNA15, GNAI2, GNAI3, GNAL, GNAO1, GNAS, GNB1, GNB1L, GNB5, GNG2, GNG3, GNL1, GNL3, GNLY, GNPAT, GNPTG, GNS,
GOLM1, GON4L, GOPC, GORASP2, GOSR1, GOT1, GOT2, GPALPP1, GPANK1, GPAT4, GPATCH11, GPBP1L1, GPC5, GPD1, GPD1L, GPD2, GPER1, GPI, GPKOW, GPM6A, GPN3, GPR101, GPR108, GPR137C, GPR15LG,
GPR162, GPR78, GPRASP2, GPRC5B, GPRC5C, GPS2, GPSM3, GPT2, GPX4, GRAMD2A, GRAMD2B, GRAMD4, GRIA2, GRID2, GRIN2A, GRIP1, GRIPAP1, GRK1, GRK4, GRK5, GRK6, GRM1, GRM6, GRWD1, GSDMB,
GSG1L2, GSK3A, GSPT1, GSTA4, GSTCD, GSTM4, GSTO1, GSTZ1, GTF2A1, GTF2B, GTF2E1, GTF2E2, GTF2H3, GTF2H4, GTF2I, GTF2IRD1, GTF3C2, GTF3C3, GTF3C4, GTPBP10, GTPBP2, GTPBP3, GTPBP8, GTSE1, GUCD1,
GUF1, GUK1, GVQW3, GXYLT1, GYG2, GYS1, H2AC12, H2BC12, H2BC26, H3-3A, H4C1, HACD2, HACE1, HACL1, HACL2, HAGH, HAL, HAMP, HAP1, HAPSTR1, HARS1, HARS2, HAUS1, HAUS3, HAUS5,
HAUS6, HAUS7, HBEGF, HBP1, HBS1L, HCFC1R1, HCFC2, HCN3, HDAC2, HDAC4, HDAC5, HDAC6, HDAC7, HDAC8, HDGF, HDHD3, HDHD5, HDIP1, HDLBP, HEATR1, HEATR5B, HECTD1, HECTD2, HECTD3, HECTD4,
HELZ, HEMK2, HEPH, HERC3, HERC5, HERPUD1, HES4, HEXA, HEXD, HEXIM1, HEXIM2, HGH1, HGS, HID1, HIGD2A, HIKESHI, HIP1R, HIPK1, HIRIP3, HLCS, HMBOX1, HMBS, HMG20A, HMGA2, HMGB1,
HMGB2, HMGCL, HMGCR, HMGCS2, HMGXB3, HMOX2, HNRNPA0, HNRNPA1, HNRNPAB, HNRNPH1, HNRNPH2, HNRNPH3, HNRNPL, HNRNPR, HNRNPU, HOGA1, HOMER1, HOMER2, HOOK2, HOXA13, HOXA2, HOXB2, HOXB3, HP, HP1BP3,
HPCAL1, HPN, HSBP1, HSCB, HSD11B1L, HSD17B4, HSD17B6, HSF2BP, HSH2D, HSP90AB1, HSP90B1, HSPA13, HSPA14, HSPA4, HSPB6, HSPB9, HSPBAP1, HSPD1, HSPE1, HSPE1-MOB4, HSPG2, HSPH1, HTR5A, HTRA2, HTT,
HYAL1, HYAL3, HYCC2, HYI, HYOU1, IBA57, ICA1L, ICAM4, ICE1, ID2, ID4, IDE, IDH3G, IDI1, IFI16, IFI27L2, IFNAR1, IFRD1, IFRD2, IFT122, IFT140, IFT20, IFT22, IFT52, IFT54,
IFT70A, IFT70B, IFT80, IFT81, IFT88, IFTAP, IGF2BP2, IGF2R, IGFALS, IGFLR1, IGFN1, IGHMBP2, IGHV1-46, IGHV1-58, IGHV3-35, IGHV3-73, IGLV1-44, IGSF9, IGSF9B, IK, IKBKG, IKZF4, IL10, IL15RA, IL16,
IL17A, IL17B, IL1RN, IL20, IL20RB, IL21R, IL23A, IL27RA, IL3, IL4I1, IL5, IL5RA, ILF3, ILK, ILKAP, IMMT, IMP3, IMP4, IMPDH2, INAVA, INCENP, INF2, ING1, ING3, ING4,
ING5, INIP, INKA2, INO80E, INPP5B, INPP5D, INPP5F, INPP5K, INSIG2, INTS11, INTS12, INTS14, INTS2, INTS3, INTS4, INTS6, INTS6L, INTS7, INTS9, INVS, IP6K1, IPO11, IPO13, IPO5, IPO7,
IPPK, IQCF3, IQCH, IQGAP2, IQGAP3, IRAG1, IRAK1BP1, IRF2BP1, IRF3, IRGQ, IRX5, ISCA1, ISG15, ISG20L2, ITCH, ITFG1, ITGA11, ITGA2B, ITGA3, ITGA6, ITGA7, ITGAE, ITGAX, ITGB2, ITGB3BP,
ITLN2, ITM2C, ITPK1, ITPKB, ITPR1, ITSN1, IVD, IWS1, IZUMO1, JADE2, JAML, JARID2, JCAD, JCHAIN, JKAMP, JMJD8, JOSD1, JOSD2, JPH2, JPH4, JSRP1, JTB, JUN, JUND, KANSL1,
KAT2A, KAT7, KAT8, KATNAL1, KATNB1, KATNBL1, KATNIP, KBTBD6, KBTBD7, KBTBD8, KCNAB1, KCNAB2, KCNB1, KCNC3, KCNE1, KCNIP2, KCNIP4, KCNJ10, KCNJ11, KCNJ12, KCNK1, KCNK9, KCNMB4, KCNN3, KCNN4,
KCNQ2, KCTD10, KCTD15, KCTD2, KCTD20, KCTD21, KCTD5, KDM1A, KDM2A, KDM2B, KDM4D, KDM5A, KDM5C, KDM8, KEAP1, KHDC4, KHSRP, KIAA0319, KIAA0319L, KIAA0753, KIAA1143, KIAA1191, KIAA1328, KIAA1586, KIAA1671,
KIAA1958, KIAA2012, KIF11, KIF13B, KIF15, KIF16B, KIF17, KIF18A, KIF18B, KIF1B, KIF20A, KIF20B, KIF2C, KIF3C, KIF4A, KIF5B, KIF5C, KIF6, KIFC3, KIRREL1, KIRREL2, KIZ, KLC1, KLC2, KLHDC1,
KLHDC3, KLHDC4, KLHL11, KLHL17, KLHL20, KLHL21, KLHL24, KLHL28, KLHL3, KLHL42, KLHL8, KLK2, KLRG1, KMT2B, KMT2D, KMT2E, KNDC1, KNL1, KNTC1, KPNA1, KPNA3, KPNB1, KPRP, KRABD4, KREMEN1,
KRR1, KRT32, KRT36, KRT7, KRT8, KRTAP10-9, KRTAP12-3, KRTAP19-2, KRTAP19-4, KRTAP29-1, KRTAP6-3, KRTCAP2, KSR1, KYAT1, KYAT3, L3HYPDH, L3MBTL1, L3MBTL2, LACC1, LACTB2, LACTBL1, LAIR1, LAMA4, LAMB2, LAMB4,
LAMC1, LAMP1, LAMTOR2, LAMTOR5, LANCL2, LARGE1, LARP1, LARP4, LARS1, LAS1L, LASP1, LATS1, LBHD2, LBP, LBR, LCA5L, LCMT1, LCNL1, LCORL, LDAH, LDHA, LEF1, LEKR1, LEMD2, LENG8,
LETM1, LGALS3BP, LGALS4, LGALS8, LGALS9, LGMN, LGR5, LGR6, LHPP, LIG1, LIMS2, LIN37, LIN7B, LIN9, LINGO1, LIPT1, LKAAEAR1, LLGL1, LLPH, LMAN1L, LMAN2, LMAN2L, LMBR1L, LMBRD2, LMF1,
LMNA, LMNB2, LMNTD1, LMOD2, LMTK3, LNP1, LNPEP, LNPK, LOC400499, LONP1, LOXL2, LPCAT4, LPIN3, LPXN, LRCH1, LRCH3, LRFN1, LRFN4, LRGUK, LRIG1, LRIG3, LRMDA, LRP10, LRP2, LRP3,
LRP5, LRP8, LRPAP1, LRPPRC, LRRC27, LRRC37B, LRRC45, LRRC46, LRRC47, LRRC49, LRRC59, LRRC71, LRRC8B, LRRC8C, LRRFIP1, LRSAM1, LRTOMT, LRWD1, LSM10, LSM14A, LSM6, LSR, LTA4H, LTAP1, LTBP3,
LTBP4, LTO1, LUC7L, LUC7L3, LUZP1, LY6G6E, LYN, LYPD1, LYPD3, LYPD5, LYPLA2, LYRM2, LYSMD1, LYST, LZTR1, LZTS2, LZTS3, M6PR, MACROD1, MACROH2A1, MAD1L1, MAD2L1BP, MADCAM1, MADD, MAEA,
MAF1, MAGEC3, MAGEE2, MAGI2, MAGI3, MAGOH, MAGOHB, MAGT1, MALSU1, MAMSTR, MAN1B1, MAN2A1, MAN2A2, MAN2C1, MANBAL, MANSC1, MAP1B, MAP1LC3B, MAP2K5, MAP2K6, MAP3K10, MAP3K12, MAP3K4, MAP3K5, MAP3K6,
MAP3K7CL, MAP4K1, MAP4K2, MAP7D2, MAP9, MAPDA, MAPK10, MAPK14, MAPK7, MAPK9, MAPKAPK5, MAPKBP1, MAPT, MARCHF5, MARCHF6, MARCKS, MARF1, MARK1, MARK3, MARS1, MARS2, MARVELD1, MASP2, MAST1, MAST2,
MAST4, MASTL, MAT2A, MATCAP2, MATR3, MAU2, MAX, MAZ, MBD4, MBD5, MBD6, MBNL1, MBNL2, MBTPS2, MCAT, MCEMP1, MCF2L, MCM3, MCM3AP, MCM4, MCM7, MCMBP, MCRIP1, MCRIP2, MCRS1,
MCTS1, MDC1, MDH1, MDM2, MDN1, MDP1, ME2, ME3, MEA1, MEAK7, MECP2, MECR, MED1, MED11, MED13L, MED14, MED15, MED16, MED22, MED24, MED25, MED26, MED27, MED29, MED31,
MED9, MEF2C, MEGF6, MEI1, MEMO1, MEN1, MEPCE, MET, METAP1D, METAP2, METRNL, METTL15, METTL18, METTL22, METTL25, METTL26, METTL8, MEX3A, MFAP1, MFAP3L, MFF, MFHAS1, MFN2, MFSD1, MFSD11,
MFSD6, MFSD6L, MGA, MGAM, MGAT1, MGAT4A, MGLL, MGME1, MGRN1, MIA, MIB2, MICAL3, MICALL2, MICOS13, MICU1, MICU3, MIDEAS, MIEF1, MIIP, MIMS1, MINDY1, MIS12, MIS18A, MITD1, MITF,
MKKS, MLF1, MLF2, MLLT3, MLPH, MLST8, MMACHC, MMP2, MMUT, MNMIP1, MOCS1, MOG, MOK, MON1A, MON2, MORF4L1, MORF4L2, MORN1, MORN4, MOSPD1, MOSPD2, MOV10, MOV10L1, MPDU1, MPHOSPH9,
MPI, MPP1, MPP2, MPP3, MPV17, MR1, MRM3, MRNIP, MROH1, MROH7, MRPL10, MRPL11, MRPL12, MRPL13, MRPL18, MRPL19, MRPL20, MRPL21, MRPL22, MRPL24, MRPL30, MRPL32, MRPL33, MRPL34, MRPL37,
MRPL39, MRPL42, MRPL44, MRPL45, MRPL46, MRPL48, MRPL50, MRPL54, MRPL55, MRPL57, MRPS11, MRPS12, MRPS14, MRPS16, MRPS17, MRPS22, MRPS23, MRPS25, MRPS26, MRPS27, MRPS31, MRS2, MRTFB, MRTO4, MS4A15,
MS4A18, MSI2, MSL3, MSRB3, MST1R, MT-ATP6, MT-ATP8, MT-CO1, MT-ND1, MT-ND3, MT-ND4, MT-ND4L, MT-ND5, MT-ND6, MT1X, MTA1, MTBP, MTCP1, MTERF2, MTERF4, MTF2, MTFMT, MTFR1L, MTG2, MTHFD2L,
MTHFR, MTM1, MTMR11, MTMR2, MTMR8, MTOR, MTPN, MTR, MTREX, MTRF1, MTRFR, MTRR, MTTP, MTUS1, MTX3, MUC1, MUC6, MUTYH, MVB12A, MVK, MX2, MXI1, MXRA8, MYBL1, MYCBP2

Transcription factor: RBAK (RB associated KRAB zinc finger)
